suppression of viral release by host
Homo sapiens, Harmonizome dataset GO Biological Process Annotations 2023

Link: http://amigo.geneontology.org/amigo/term/GO_0044790
Set type: biological process
Association: gene-biological process associations from curated gene annotations
Measurement: association by literature curation

Genes (14):
- CHMP3 (charged multivesicular body protein 3)
- MARCHF2 (membrane associated ring-CH-type finger 2)
- MID2 (midline 2)
- PML (PML nuclear body scaffold)
- TRIM11 (tripartite motif containing 11)
- TRIM13 (tripartite motif containing 13)
- TRIM15 (tripartite motif containing 15)
- TRIM21 (tripartite motif containing 21)
- TRIM26 (tripartite motif containing 26)
- TRIM28 (tripartite motif containing 28)
- TRIM32 (tripartite motif containing 32)
- TRIM35 (tripartite motif containing 35)
- TRIM5 (tripartite motif containing 5)
- TRIM8 (tripartite motif containing 8)
